# spermatogenic failure 84

Organism: Homo sapiens
Source: Rat Genome Database disease ontology annotations
Evidence codes: IAGP association of genotype and phenotype

A spermatogenic failure characterized by multiple morphologic abnormalities of the sperm flagella, resulting in severely reduced motility, that has material basis in homozygous or compound heterozygous mutation in the CFAP61 gene on chromosome 20p11.23.

Genes annotated directly (1):
- CFAP61 (cilia and flagella associated protein 61): IAGP from ClinVar; IAGP from OMIM; IAGP from ClinVar PMID:25741868

Identifier: DOID:0070583
Synonyms: SPGF84
Parent terms: is a autosomal recessive disease; is a spermatogenic failure
